Relations of Homo sapiens STIM1 in curated interaction databases, through Pathway Commons

STIM1 interacts with ACBD3 (BioGRID) [PMID 34079125]; ACBD5 (BioGRID) [PMID 34079125]; ACSL3 (BioGRID) [PMID 34079125]; ADAM30 (BioGRID) [PMID 33961781]; ADCY9 (BioGRID) [PMID 34079125]; AHSA1 (BioGRID) [PMID 35271311]; ALDH3A2 (BioGRID) [PMID 34079125]; ALK (IntAct/BioGRID) [PMID 35384245]; ANKLE2 (BioGRID) [PMID 34079125]; ARF1 (BioGRID) [PMID 34079125]; ARF6 (BioGRID) [PMID 34079125]; ARHGAP1 (BioGRID) [PMID 34079125]; ARL1 (BioGRID) [PMID 35844135]; ARL5A (BioGRID) [PMID 35844135]; ARL8B (BioGRID) [PMID 35844135]; ATF6 (BioGRID) [PMID 34079125]; ATG2A (IntAct) [PMID 31412244]; ATL1 (BioGRID) [PMID 34079125]; ATP2A1 (BioGRID) [PMID 34079125]; ATP2B4 (IntAct) [PMID 22246182]; ATP2C1 (IntAct) [PMID 20887894]; ATP6AP2 (BioGRID) [PMID 34079125]; AUP1 (BioGRID) [PMID 34079125]; B3GAT1 (BioGRID) [PMID 34079125]; BAG4 (BioGRID) [PMID 35271311].
STIM1 interacts with BCAP31 (BioGRID) [PMID 34079125]; BNIP1 (BioGRID) [PMID 35271311]; C1orf198 (BioGRID) [PMID 34079125]; C2CD2L (BioGRID) [PMID 34079125]; CA9 (BioGRID) [PMID 28692057]; CALM1 (IntAct) [PMID 18484746]; CALM2 (IntAct) [PMID 18484746]; CALM3 (IntAct) [PMID 18484746]; CALR3 (BioGRID) [PMID 34079125]; CAMLG (BioGRID) [PMID 34079125]; CAMSAP1 (BioGRID) [PMID 34079125]; CANX (IntAct/BioGRID) [PMID 29568061, 34079125, 35271311]; CAT (BioGRID) [PMID 22939629]; CAV1 (IntAct/DIP) [PMID 19897728]; CCDC40 (IntAct/BioGRID) [PMID 28514442, 33961781]; CCDC47 (BioGRID) [PMID 34079125, 35271311]; CCDC6 (BioGRID) [PMID 35384245]; CCNF (BioGRID) [PMID 36114006]; CD1A (BioGRID) [PMID 33961781]; CD1E (IntAct/BioGRID) [PMID 28514442, 33961781]; CDC42 (BioGRID) [PMID 31871319]; CDCA3 (BioGRID) [PMID 34079125]; CDH1 (BioGRID) [PMID 25468996]; CDK5RAP3 (BioGRID) [PMID 34079125]; CDKAL1 (BioGRID) [PMID 34079125].
STIM1 interacts with CES2 (BioGRID) [PMID 33961781]; CFTR (IntAct) [PMID 36012204]; CHMP7 (BioGRID) [PMID 34079125]; CISD2 (BioGRID) [PMID 34079125]; CKAP2 (BioGRID) [PMID 34079125]; CKAP4 (BioGRID) [PMID 34079125]; CLCC1 (BioGRID) [PMID 34079125]; CLDN19 (BioGRID) [PMID 33961781]; CLEC2B (BioGRID) [PMID 33961781]; CLEC4E (BioGRID) [PMID 34709727]; CLMN (BioGRID) [PMID 34079125]; CLPTM1 (BioGRID) [PMID 34079125]; CNPY3 (BioGRID) [PMID 36966971]; COPA (BioGRID) [PMID 34079125]; COX14 (IntAct/BioGRID) [PMID 29568061]; CPD (BioGRID) [PMID 34079125]; CRACR2A (IntAct) [PMID 20418871]; CRLF2 (BioGRID) [PMID 33961781]; CUL4A (BioGRID) [PMID 32235678]; CXADR (BioGRID) [PMID 34079125]; CYB5A (BioGRID) [PMID 34079125]; CYP2C9 (BioGRID) [PMID 34079125]; DDR2 (IntAct/BioGRID) [PMID 35384245]; DDRGK1 (BioGRID) [PMID 34079125]; DERL1 (BioGRID) [PMID 34079125].
STIM1 interacts with DHCR24 (BioGRID) [PMID 34079125]; DHFR2 (BioGRID) [PMID 34079125]; DHRS7 (BioGRID) [PMID 34079125]; DNAJC1 (BioGRID) [PMID 33957083, 34079125]; DNAJC16 (BioGRID) [PMID 33957083]; DNAJC25 (BioGRID) [PMID 33957083]; ECEL1 (BioGRID) [PMID 33961781]; EDEM2 (BioGRID) [PMID 33961781]; EFHB (IntAct) [PMID 30481768]; EFTUD2 (BioGRID) [PMID 28515276]; EGFR (IntAct/BioGRID) [PMID 35384245]; EGLN3 (BioGRID) [PMID 26972000]; EI24 (BioGRID) [PMID 34079125]; EIF2AK3 (BioGRID) [PMID 34079125]; ELOVL5 (BioGRID) [PMID 34079125]; EMD (BioGRID) [PMID 34079125]; ENTPD2 (BioGRID) [PMID 33961781]; EPHA8 (IntAct/BioGRID) [PMID 35384245]; EPHB2 (IntAct/BioGRID) [PMID 35384245]; ERBB2 (IntAct/BioGRID) [PMID 35384245]; ERBB3 (IntAct/BioGRID) [PMID 35384245]; ERGIC1 (BioGRID) [PMID 34079125]; ERGIC2 (BioGRID) [PMID 34079125]; ESR2 (BioGRID) [PMID 29509190]; ESYT1 (BioGRID) [PMID 34079125].
STIM1 interacts with ESYT2 (BioGRID) [PMID 34079125]; EVC2 (IntAct/BioGRID) [PMID 26638075]; EXOC5 (IntAct/BioGRID) [PMID 27173435]; FAF2 (BioGRID) [PMID 34079125]; FGFR1 (IntAct/BioGRID) [PMID 35384245]; FGFR3 (IntAct/BioGRID) [PMID 32814053, 35384245]; FHIP2A (IntAct) [PMID 34882091]; FIS1 (BioGRID) [PMID 32877691]; FKBP8 (BioGRID) [PMID 32877691, 34079125]; FLT4 (IntAct/BioGRID) [PMID 35384245]; FNDC3A (BioGRID) [PMID 34079125]; GABRE (BioGRID) [PMID 26186194]; GGH (BioGRID) [PMID 33961781]; GJA1 (BioGRID) [PMID 34079125]; GJD3 (BioGRID) [PMID 34079125]; GORASP1 (BioGRID) [PMID 34079125]; GORASP2 (BioGRID) [PMID 34079125]; GPAT3 (BioGRID) [PMID 34079125]; GPAT4 (BioGRID) [PMID 34079125]; GRAMD1A (BioGRID) [PMID 34079125]; GRIN2C (IntAct) [PMID 32814053]; GXYLT1 (BioGRID) [PMID 33961781]; H1-1 (BioGRID) [PMID 33961781]; HAUS1 (IntAct/BioGRID) [PMID 28514442, 33961781]; HDAC2 (BioGRID) [PMID 30737378].
STIM1 interacts with HEXB (BioGRID) [PMID 26344197]; HLA-A (IntAct) [PMID 32814053]; HLA-DQA1 (BioGRID) [PMID 33961781]; HLA-DRA (BioGRID) [PMID 26186194]; HLA-G (BioGRID) [PMID 33961781]; HM13 (BioGRID) [PMID 34079125]; HMOX2 (BioGRID) [PMID 34079125]; HNF4A (BIND) [PMID 14988562]; HRAS (IntAct) [PMID 30194290, 32814053]; HSCB (IntAct/BioGRID) [PMID 28380382]; HSD17B11 (BioGRID) [PMID 34079125]; HSD3B7 (BioGRID) [PMID 34079125]; HSP90B1 (BioGRID) [PMID 35271311]; HSPA14 (BioGRID) [PMID 35271311]; IFNA14 (BioGRID) [PMID 26186194]; IFNGR1 (IntAct/BioGRID) [PMID 32296183]; IGF1R (IntAct/BioGRID) [PMID 35384245]; IGF2R (BioGRID) [PMID 34079125]; IL17RB (IntAct/BioGRID) [PMID 28514442, 33961781]; IL5RA (BioGRID) [PMID 33961781]; INF2 (BioGRID) [PMID 34079125]; INSIG2 (IntAct/BioGRID) [PMID 32296183]; INSR (IntAct/BioGRID) [PMID 35384245]; INSRR (IntAct/BioGRID) [PMID 35384245]; IP6K1 (BioGRID) [PMID 34079125].
STIM1 interacts with ITGB1 (BioGRID) [PMID 34079125]; ITPR3 (BioGRID) [PMID 34079125]; ITPRID2 (BioGRID) [PMID 34079125]; JPH1 (BioGRID) [PMID 34079125]; JUN (IntAct) [PMID 25609649]; KAT5 (IntAct) [PMID 32814053]; KLK15 (BioGRID) [PMID 33961781]; KLRC3 (BioGRID) [PMID 33961781]; KRAS (IntAct/BioGRID) [PMID 30194290, 34079125]; KTN1 (BioGRID) [PMID 34079125]; LAMP1 (IntAct/BioGRID) [PMID 29568061, 34079125]; LAMP2 (BioGRID) [PMID 34079125]; LAMP3 (BioGRID) [PMID 34079125]; LBR (BioGRID) [PMID 34079125]; LCK (BioGRID) [PMID 34079125]; LEMD3 (BioGRID) [PMID 34079125]; LGI1 (BioGRID) [PMID 33961781]; LMAN1 (BioGRID) [PMID 34079125]; LMBR1L (BioGRID) [PMID 31073040]; LMF2 (BioGRID) [PMID 34079125]; LMNA (IntAct/BioGRID) [PMID 29568061, 34079125]; LMNB1 (BioGRID) [PMID 34079125]; LMO3 (IntAct) [PMID 32814053]; LNPK (BioGRID) [PMID 34079125]; LRP2 (BioGRID) [PMID 34079125].
STIM1 interacts with LRRC59 (BioGRID) [PMID 34079125]; LRRTM1 (IntAct/BioGRID) [PMID 28514442, 33961781]; LSG1 (BioGRID) [PMID 34079125]; MACO1 (BioGRID) [PMID 34079125]; MAPRE1 (IntAct/BioGRID) [PMID 19632184, 23698468, 34079125, 35271311]; MAPRE3 (BioGRID) [PMID 34079125]; MARCHF5 (BioGRID) [PMID 32877691]; MARCKS (BioGRID) [PMID 34079125]; MARK1 (BioGRID) [PMID 36736316]; MARK2 (BioGRID) [PMID 36736316]; MARK3 (BioGRID) [PMID 36736316]; MATN1 (BioGRID) [PMID 33961781]; MBOAT7 (BioGRID) [PMID 34079125]; METTL6 (IntAct/BioGRID) [PMID 26186194, 28514442, 33961781]; MIA3 (BioGRID) [PMID 34079125]; MMGT1 (BioGRID) [PMID 34079125]; MOB2 (BioGRID) [PMID 35831314]; MTDH (BioGRID) [PMID 34079125]; MUSK (IntAct/BioGRID) [PMID 35384245]; MXRA7 (BioGRID) [PMID 34079125]; NBAS (BioGRID) [PMID 34079125]; NDC1 (BioGRID) [PMID 34079125]; NRAS (IntAct/BioGRID) [PMID 30194290]; NSDHL (BioGRID) [PMID 34079125]; NTRK1 (IntAct/BioGRID) [PMID 35384245].
STIM1 interacts with NTRK3 (IntAct/BioGRID) [PMID 35384245]; NUP107 (BioGRID) [PMID 34079125]; NUP133 (BioGRID) [PMID 34079125]; NUP155 (BioGRID) [PMID 34079125]; NUP43 (BioGRID) [PMID 26912792]; NUP98 (BioGRID) [PMID 34079125]; OPTN (IntAct) [PMID 32814053]; ORAI1 (IntAct/DIP/BioGRID) [PMID 19249086, 19706554, 20418871, 21427704, 21876174, 22446186 and 6 more]; ORAI2 (IntAct/DIP) [PMID 19706554]; ORAI3 (IntAct/DIP) [PMID 19706554]; OSBPL11 (BioGRID) [PMID 34079125]; OSBPL8 (BioGRID) [PMID 34079125]; OTULINL (BioGRID) [PMID 31056421]; PANX1 (BioGRID) [PMID 34079125]; PBXIP1 (BioGRID) [PMID 33961781]; PCM1 (BioGRID) [PMID 35384245]; PDCL (BioGRID) [PMID 34079125]; PDE3B (BioGRID) [PMID 34079125]; PDGFRA (IntAct/BioGRID) [PMID 35384245]; PDGFRB (IntAct/BioGRID) [PMID 35384245]; PDIA3 (IntAct) [PMID 21941299]; PDIA4 (BioGRID) [PMID 34079125]; PDZD8 (BioGRID) [PMID 34079125]; PGRMC1 (BioGRID) [PMID 34079125]; PGRMC2 (BioGRID) [PMID 34079125].
STIM1 interacts with PIGH (BioGRID) [PMID 33961781]; PKMYT1 (BioGRID) [PMID 34079125]; PLD3 (BioGRID) [PMID 35007762]; PLGRKT (IntAct) [PMID 29568061]; PLK1 (BioGRID) [PMID 34079125]; PNPLA6 (BioGRID) [PMID 33961781]; POR (BioGRID) [PMID 34079125]; PPIA (IntAct) [PMID 32814053]; PPIB (IntAct) [PMID 32814053]; PREB (BioGRID) [PMID 34079125]; PRKAA2 (IntAct/BioGRID) [PMID 20562859]; PRKN (BioGRID) [PMID 35256949, 35509820]; PRNP (BioGRID) [PMID 36543142]; PTPN1 (BioGRID) [PMID 32877691, 34079125]; PTPRN2 (IntAct/BioGRID) [PMID 27880917]; PTRH2 (BioGRID) [PMID 29568061]; PXMP2 (BioGRID) [PMID 34079125]; RAB11A (BioGRID) [PMID 34079125]; RAB35 (BioGRID) [PMID 34079125]; RAB3B (BioGRID) [PMID 34079125]; RAB3GAP1 (BioGRID) [PMID 34079125]; RAB3GAP2 (BioGRID) [PMID 34079125]; RAB4A (BioGRID) [PMID 34079125]; RAB5A (BioGRID) [PMID 34079125]; RAB5C (BioGRID) [PMID 34079125].
STIM1 interacts with RAB7A (BioGRID) [PMID 34432599]; RAB9A (BioGRID) [PMID 34079125]; RABAC1 (IntAct/BioGRID) [PMID 32296183]; RABL3 (BioGRID) [PMID 34079125]; RAC1 (BioGRID) [PMID 31871319]; RAC2 (BioGRID) [PMID 31871319]; RAC3 (BioGRID) [PMID 31871319]; RAP1GDS1 (BioGRID) [PMID 34079125]; REEP4 (BioGRID) [PMID 34079125]; REEP5 (BioGRID) [PMID 34079125]; RET (IntAct/BioGRID) [PMID 35384245]; RETREG1 (BioGRID) [PMID 34079125]; RHBDD1 (BioGRID) [PMID 31177093]; RHOA (BioGRID) [PMID 31871319]; RHOC (BioGRID) [PMID 31871319]; RHOD (BioGRID) [PMID 31871319]; RHOF (BioGRID) [PMID 31871319]; RHOG (BioGRID) [PMID 31871319]; RHOH (BioGRID) [PMID 31871319]; RHOJ (BioGRID) [PMID 31871319]; RHOT2 (BioGRID) [PMID 32877691]; RINT1 (BioGRID) [PMID 34079125]; RMDN3 (BioGRID) [PMID 32877691]; RND2 (BioGRID) [PMID 31871319]; RND3 (BioGRID) [PMID 31871319].
STIM1 interacts with RNF4 (BioGRID) [PMID 29180619]; ROR2 (IntAct/BioGRID) [PMID 35384245]; ROS1 (IntAct/BioGRID) [PMID 35384245]; RPN1 (BioGRID) [PMID 34079125]; RPN2 (BioGRID) [PMID 34079125]; RRBP1 (BioGRID) [PMID 34079125]; RSL1D1 (IntAct/BioGRID) [PMID 30021884]; RTN1 (BioGRID) [PMID 34079125]; RTN3 (BioGRID) [PMID 34079125]; RTN4 (BioGRID) [PMID 34079125]; S100A16 (BioGRID) [PMID 22939629]; SAR1A (BioGRID) [PMID 35844135]; SAR1B (BioGRID) [PMID 35844135]; SARAF (IntAct) [PMID 22464749, 30481768]; SCFD1 (BioGRID) [PMID 34079125]; SDF2L1 (BioGRID) [PMID 33961781]; SEC16A (BioGRID) [PMID 34079125]; SEC22B (BioGRID) [PMID 22939629, 34079125]; SEC24A (BioGRID) [PMID 34079125]; SEC24B (BioGRID) [PMID 34079125]; SEC61B (BioGRID) [PMID 34079125]; SEC62 (BioGRID) [PMID 32788342, 34079125]; SEC63 (BioGRID) [PMID 33957083, 34079125]; SENP2 (BioGRID) [PMID 34079125]; SEPTIN11 (BioGRID) [PMID 22939629].
STIM1 interacts with SERPINF2 (BioGRID) [PMID 33961781]; SETDB1 (IntAct) [PMID 32814053]; SF1 (BioGRID) [PMID 22939629]; SFTPC (BioGRID) [PMID 33961781]; SIRT2 (BioGRID) [PMID 34079125]; SLC22A4 (BioGRID) [PMID 33961781]; SLC25A46 (BioGRID) [PMID 32877691]; SLC33A1 (BioGRID) [PMID 34079125]; SLC39A9 (IntAct/BioGRID) [PMID 28514442, 33961781]; SLC7A1 (IntAct/BioGRID) [PMID 32296183]; SLMAP (BioGRID) [PMID 34079125]; SMCR8 (BioGRID) [PMID 34079125]; SMPD4 (BioGRID) [PMID 34079125]; SNAP29 (BioGRID) [PMID 34079125]; SNAP47 (BioGRID) [PMID 34079125]; SND1 (BioGRID) [PMID 34079125]; SNX19 (BioGRID) [PMID 34079125]; SOAT1 (BioGRID) [PMID 34079125]; SPAG4 (BioGRID) [PMID 33961781]; SRP54 (BioGRID) [PMID 34079125]; SRPRA (BioGRID) [PMID 34079125]; SSR1 (BioGRID) [PMID 34079125]; ST7 (BioGRID) [PMID 29395067]; ST8SIA3 (BioGRID) [PMID 33961781]; STAU1 (BioGRID) [PMID 36232890].
STIM1 interacts with STBD1 (BioGRID) [PMID 34079125]; STIM2 (IntAct/BioGRID/HPRD) [PMID 11463338, 28514442, 33961781, 34079125, 35271311]; STK33 (BioGRID) [PMID 36736316]; STT3B (IntAct/BioGRID) [PMID 34079125, 35384245]; STX18 (BioGRID) [PMID 34079125, 35271311]; STX4 (BioGRID) [PMID 34079125]; STX5 (BioGRID) [PMID 34079125]; STX6 (BioGRID) [PMID 34079125]; STX7 (BioGRID) [PMID 34079125]; STYK1 (IntAct/BioGRID) [PMID 35384245]; SURF4 (BioGRID) [PMID 34079125]; SYAP1 (BioGRID) [PMID 34079125]; SYNE1 (BioGRID) [PMID 34079125]; SYNE2 (BioGRID) [PMID 34079125]; SYNE3 (BioGRID) [PMID 34079125]; SYNM (BioGRID) [PMID 34079125]; SYVN1 (BioGRID) [PMID 31056421]; TACC1 (BioGRID) [PMID 34079125]; TAS1R3 (BioGRID) [PMID 33961781]; TCTN2 (IntAct/BioGRID) [PMID 26638075]; TCTN3 (IntAct/BioGRID) [PMID 26638075]; TEX2 (BioGRID) [PMID 34079125]; TEX264 (BioGRID) [PMID 34079125]; TGOLN2 (BioGRID) [PMID 35696571]; TIPARP (BioGRID) [PMID 35439318].
STIM1 interacts with TMCC3 (BioGRID) [PMID 34079125]; TMCO1 (BioGRID) [PMID 34079125]; TMEM106A (BioGRID) [PMID 33961781]; TMEM131 (BioGRID) [PMID 34079125]; TMEM17 (IntAct/BioGRID) [PMID 26638075]; TMEM199 (BioGRID) [PMID 34079125]; TMEM201 (BioGRID) [PMID 34079125]; TMEM209 (BioGRID) [PMID 34079125]; TMEM214 (BioGRID) [PMID 34079125]; TMEM216 (IntAct/BioGRID) [PMID 26638075]; TMPO (BioGRID) [PMID 34079125]; TMPRSS11B (BioGRID) [PMID 34709727]; TMT1A (BioGRID) [PMID 34079125]; TMX1 (BioGRID) [PMID 34079125]; TMX4 (BioGRID) [PMID 34079125]; TOR1AIP1 (BioGRID) [PMID 34079125]; TOR1AIP2 (BioGRID) [PMID 34079125]; TRIM13 (BioGRID) [PMID 34079125]; TRIM67 (BioGRID) [PMID 36215168]; TRPC1 (IntAct/DIP/BioGRID) [PMID 19897728, 21408196, 22446186]; TXNDC11 (BioGRID) [PMID 33961781]; TYRO3 (BioGRID) [PMID 35384245]; TYW1 (BioGRID) [PMID 34079125]; UBE2J1 (BioGRID) [PMID 33961781, 34079125]; UBQLN1 (IntAct) [PMID 32814053].
STIM1 interacts with UBXN4 (BioGRID) [PMID 34079125]; UBXN8 (BioGRID) [PMID 34079125]; UFL1 (BioGRID) [PMID 34079125]; UGT1A7 (BioGRID) [PMID 33961781]; UPF1 (BioGRID) [PMID 34079125]; USE1 (BioGRID) [PMID 34079125]; USP20 (BioGRID) [PMID 34079125]; USP33 (BioGRID) [PMID 34079125]; VANGL1 (BioGRID) [PMID 34079125]; VAPA (BioGRID) [PMID 34079125]; VAPB (BioGRID) [PMID 34079125]; VCP (BioGRID) [PMID 29540532]; VEZT (BioGRID) [PMID 34079125]; VMP1 (BioGRID) [PMID 34079125]; VRK2 (BioGRID) [PMID 34079125]; WDR41 (BioGRID) [PMID 34079125]; YKT6 (BioGRID) [PMID 34079125]; YWHAB (BioGRID) [PMID 35271311]; YWHAE (BioGRID) [PMID 35271311]; YWHAG (IntAct/BioGRID) [PMID 32814053, 35271311, 36931259]; YWHAH (IntAct/BioGRID) [PMID 36931259]; YWHAZ (BioGRID) [PMID 35271311]; ZC3HAV1 (BioGRID) [PMID 34079125]; ZDHHC12 (BioGRID) [PMID 33961781]; ZNF622 (BioGRID) [PMID 34079125].
STIM1 interacts with ZRANB1 (BioGRID) [PMID 35944360]; ZW10 (BioGRID) [PMID 34079125].
STIM1 is in a complex with TRPV4 (CORUM) [PMID 25972993].